# tRNA-dihydrouridine16 synthase activity

Organism: Drosophila melanogaster
Source: Gene Ontology annotations
Aspect: molecular function
Evidence codes: ISS sequence or structural similarity

Catalysis of the reaction: a 5,6-dihydrouracil16 in tRNA + NAD(P) = H+ + a uracil16 in tRNA + NAD(P)H.

Genes annotated directly (1):
- Dus1 (Dihydrouridine synthase 1): enables, ISS

Identifier: GO:0102262
Parent terms: is a tRNA dihydrouridine synthase activity
